microRNA set: GO0007218 neuropeptide signaling pathway
Species: Mus musculus
Database: miEAA, miRWalk GO mature

microRNAs (14):
- mmu-miR-124-3p
- mmu-miR-136-5p
- mmu-miR-15a-5p
- mmu-miR-19b-3p
- mmu-miR-24-3p
- mmu-miR-26a-5p
- mmu-miR-301b-3p
- mmu-miR-30e-5p
- mmu-miR-324-3p
- mmu-miR-340-5p
- mmu-miR-34b-5p
- mmu-miR-541-5p
- mmu-miR-7b-5p
- mmu-miR-9-5p
